# CTD-2328D6.1

Organism: Homo sapiens
Source: miEAA, NPInter precursor

microRNAs (6):
hsa-mir-148a, hsa-mir-148b, hsa-mir-191, hsa-mir-196a-2, hsa-mir-30c-1, hsa-mir-98
